GO term: steryl-beta-glucosidase activity
Species: Candida albicans SC5314
Database: Gene Ontology annotations
Description: Catalysis of the reaction: cholesteryl-beta-D-glucoside + H2O = D-glucose + cholesterol.
Identifier: GO:0050295
Synonyms: steryl-b-glucosidase activity
Parent terms: is a beta-glucosidase activity
Aspect: molecular function
Evidence codes: IMP mutant phenotype

Shown not to apply (1):
- CAALFM_C505360CA (hydrolase): enables, IMP PMID:28919409
